Organism: Homo sapiens
Source: ChEA3 tissue library, heart
Content: genes co-expressed with the factor in samples of this tissue

Co-expressed genes (300):
ZBTB39, PSPC1, CIT, RPS3AP34, NRP2, ZKSCAN2, SGPL1, FBXW8, SENP1, CSNK2A2, NEMP1, NUP214, ATP6V0A2, RP11-501C14.7, PRIM1, SP1, BNIP3P27, DRC2, ZFHX2, ZNF571, RRM2, FOLR1, XKR5, BRPF3, LSM12P1,
LYPD6, GPR50, DCLRE1B, KRT18, EP400, SKA1, BRAP, ENO1P2, CASP2, BEND3, GPR179, GLI2, H2AZ1, DGCR8, NKX3-1, ZNF93, POLE, E2F8, AJUBA, RFWD3, CBX5, TUBA1B, LRIG3, H2AC16, KLF3P1,
BACH2, RAD54L2, ZNF134, HASPIN, BMPER, GPR19, JTBP1, SPIN4, GINS1, ENPP7P5, CTTNBP2, NPAS4, RFC5, EZH2, CTCF, RAD51AP1, GRHL2, STOX1, VN1R81P, DTL, H2BC12, RP11-175P13.3, CTC-421K24.1, BTF3L4, OTX1,
LEF1, RSL24D1P8, ZNF608, ZNF625, ZSWIM6, KIF23, DDIAS, GLI3, INSM1, ZNF85, NUCLEOLINP1, PRICKLE1, NVL, AFF2, RP11-317B17.4, TPM3P9, PPP1R10, ENPP7P8, CBLN2, DCDC2B, CDC6, SLC16A9, SLC6A2, EXOSC10, SAP130,
RPS3AP43, ZSCAN25, BAZ1B, PABPC1P1, EPHB2, ZNF473, MCM10, KIF4A, NUP155, ANKRD61, TBL1Y, STIL, MED13L, NUP50, RP11-107F6.4, FAM234B, AGKP1, TCF7L2, DPY19L2P5, SLC35B4, URB2, KDM6A, NEO1, POTEI, ZNF43,
ACTL8, CTNND1, CSRP2, SYT10, PCDH7, ARHGAP32, FIRRM, ZNF714, TIAM2, POLD3, ARID1A, RFC3, ISL1, PGLYRP4, ESPL1, CNOT1, RP11-792A8.3, NUP153, CCNJ, HIC2, CCDC77, PSTK, KMT2D, RP11-8P13.1, RP11-15H20.8,
NCBP3, DLG5, FGD6, POLR3B, RP11-8H2.1, HEATR6, AMER3, RPL6, KIF18A, SIMC1, TLK2, ZNF124, DCTN5, CREB3L2, USP42, RP11-167N24.3, CLSTN2, TANC2, NCAPH, PRKAB1, TRIM71, HACD3, ASS1P12, SPDL1, ITLN2,
MCM8, ZNF92, PRKD1, ZNF280B, NOS1AP, UGT3A1, ZNF35, ZNF552, LAMA1, RACGAP1, CEP72, CPAP, SLC2A3, SRSF3, TMEM254, CHEK1, SLBP, CSE1L, JAG1, FSHR, CSRNP2, LRRN1, RBBP8, UTP4, SIAH1,
MINAR1, NBR2, BRIP1, ZNF532, EXO1, EMC3-AS1, PRDM1, TIAM1, JADE3, MIS12, ALG8, KIF24, SFPQ, POM121C, RP11-598P20.3, RBM12, LHX4, RP11-62J1.3, AP000563.2, RP5-864K19.6, DNMBP, PHLPP2, NCCRP1, MASTL, PHGDH,
SIN3A, MAK, ARID2, CCND2, COL2A1, AC009014.3, ARHGAP19-SLIT1, ODC1, SLC7A1, PROM1, MED1, SCAF4, SMC1A, REST, SETP10, LUZP1, TBX4, CDC25A, SRSF2, SPRING1, SDK2, CDC45, RP11-95J11.1, AC008264.4, POGK,
PHB1P19, HIVEP1, C1orf226, HLCS, FBXO5, CDCA3, B3GALT5, CHST11, DHFRP1, FANCA, ZBED3, RP11-627K11.3, OR7E7P, BICD1, DDX18, FARP1, RPS12P27, RNF34, HELLS, CREBBP, ATXN7L3B, CHD8, HMGB1P21, INHBE, IPO5P1,
CENPN, HMGXB4, RP11-551G24.2, AC021876.4, CBL, RNFT2, RP11-589M4.4, ZNF708, AADAT, RUNX1T1, CHAMP1, DCAKD, ZNF695, ZC4H2, FBXL14, MASP2, ZNF852, FAM89A, CLN6, MYOCD, RP11-567G24.1, CDC123, RP11-90D4.4, FANCD2, PSMC3IP

Transcription factor: TET3 (tet methylcytosine dioxygenase 3)
